coenzyme A metabolic process
Schizosaccharomyces pombe, Gene Ontology annotations

The chemical reactions and pathways involving coenzyme A, 3'-phosphoadenosine-(5')diphospho(4')pantatheine, an acyl carrier in many acylation and acyl-transfer reactions in which the intermediate is a thiol ester.

Identifier: GO:0015936
Synonyms: CoA metabolism; coenzyme A metabolism
Parent terms: is a nucleoside phosphate metabolic process; is a sulfur compound metabolic process; is a purine-containing compound metabolic process
Child terms with annotated genes: coenzyme A biosynthetic process (5); coenzyme A catabolic process (1)
Aspect: biological process
Evidence codes: IEA electronic annotation

Genes annotated directly (1):
- hmg1 (3-hydroxy-3-methylglutaryl-CoA reductase Hmg1): involved in, IEA

Further genes annotated to more specific terms (6):
- cab4 (cytidylyltransferase)
- cab5 (dephospho-CoA kinase)
- hal3 (thymidylate synthase)
- pcd1 (coenzyme A diphosphatase)
- ppc1 (phosphopantothenate-cysteine ligase)
- ptk1 (Fbl-like pantothenate kinase)
